Organism: Homo sapiens
Source: Harmonizome dataset CTD Gene-Chemical Interactions
Set type: chemical
Association: gene-chemical associations by manual literature curation
Measurement: association by literature curation

Genes (15):
- IL1B (interleukin 1 beta)
- CYCS (cytochrome c, somatic)
- BCL2 (BCL2 apoptosis regulator)
- TNF (tumor necrosis factor)
- NFE2L2 (NFE2 like bZIP transcription factor 2)
- BAX (BCL2 associated X, apoptosis regulator)
- NFKBIA (NFKB inhibitor alpha)
- CASP9 (caspase 9)
- CASP3 (caspase 3)
- MAPK3 (mitogen-activated protein kinase 3)
- IL6 (interleukin 6)
- RELA (RELA proto-oncogene, NF-kB subunit)
- HMOX1 (heme oxygenase 1)
- MAPK1 (mitogen-activated protein kinase 1)
- CASP6 (caspase 6)

Gene set: surfactin peptide
Link: http://ctdbase.org/detail.go?type=chem&acc=C009365
